GO term: nitrate metabolic process
Species: Rattus norvegicus
Database: Gene Ontology annotations
Description: The chemical reactions and pathways involving nitrates, inorganic or organic salts and esters of nitric acid.
Identifier: GO:0042126
Synonyms: nitrate metabolism
Parent terms: is a oxoacid metabolic process; is a reactive nitrogen species metabolic process
Child terms with annotated genes: nitrate catabolic process (1)
Aspect: biological process
Evidence codes: IBA biological aspect of ancestor; IEA electronic annotation; ISO sequence orthology

Genes annotated directly (2):
- Mtarc1 (mitochondrial amidoxime reducing component 1): involved in, IEA; ISO
- Mtarc2 (mitochondrial amidoxime reducing component 2): involved in, IBA; ISO

Further genes annotated to more specific terms (1):
- Por (cytochrome p450 oxidoreductase)
